iModulon: translation
Species: Escherichia coli K-12
Database: iModulonDB, PRECISE 278
Function: Enriched in translation machinery
Category: Biological Enrichment
Method: independent component analysis of RNA-seq profiles; genes with weights of opposite sign move in opposite directions

Genes (24):
- rplV (50S ribosomal subunit protein L22): weight +0.111
- rpsS (30S ribosomal subunit protein S19): weight +0.104
- rplB (50S ribosomal subunit protein L2): weight +0.102
- rpsC (30S ribosomal subunit protein S3): weight +0.097
- rplD (50S ribosomal subunit protein L4): weight +0.095
- rpsQ (30S ribosomal subunit protein S17): weight +0.094
- rplP (50S ribosomal subunit protein L16): weight +0.093
- rplW (50S ribosomal subunit protein L23): weight +0.093
- cyoD (cytochrome bo3 subunit 4): weight +0.092
- zraP (signaling pathway modulator ZraP): weight -0.090
- rplC (50S ribosomal subunit protein L3): weight +0.087
- rpsJ (30S ribosomal subunit protein S10): weight +0.085
- cyoC (cytochrome bo3 subunit 3): weight +0.080
- rpmC (50S ribosomal subunit protein L29): weight +0.079
- cysH (phosphoadenosine phosphosulfate reductase): weight +0.078
- rpsR (30S ribosomal subunit protein S18): weight +0.078
- rpsE (30S ribosomal subunit protein S5): weight +0.076
- rplR (50S ribosomal subunit protein L18): weight +0.076
- rpsH (30S ribosomal subunit protein S8): weight +0.072
- rplM (50S ribosomal subunit protein L13): weight +0.071
- secY (Sec translocon subunit SecY): weight +0.071
- rplA (50S ribosomal subunit protein L1): weight +0.071
- rplI (50S ribosomal subunit protein L9): weight +0.071
- priB (primosomal replication protein N): weight +0.069
